Therapeutic Target Database, literature-reported target

Drugs by highest clinical status
Investigative: ISIS 20585; ISIS 20995; ISIS 20586; ISIS 20579; ISIS 20994; ISIS 20993; ISIS 20990; ISIS 20577

Function: Acts as an activator of phospholipase C. Guanine nucleotide-binding proteins (G proteins) are involved as modulators or transducers in various transmembrane signaling systems.
Class: mRNA target
Synonyms: Guanine nucleotide-binding protein subunit alpha-11 (mRNA); Guanine nucleotide-binding protein G(y) subunit alpha (mRNA); GA11 (mRNA); G-protein subunit alpha-11 (mRNA); G alpha-11 (mRNA)
Gene: GNA11
Target: G-alpha-11 messenger RNA (GNA11 mRNA)
